SPAG16 (Homo sapiens): relations recorded in curated interaction databases

SPAG16 interacts with ADCY6 (IntAct/BioGRID) [PMID 27173435]; AP3M1 (IntAct/BioGRID) [PMID 32296183]; BAG3 (BioGRID) [PMID 23824909]; KLF11 (IntAct) [PMID 32814053]; MEIG1 (HPRD) [PMID 15328412]; MRPL1 (IntAct/BioGRID) [PMID 32296183]; SETD5 (IntAct/BioGRID) [PMID 27173435]; SPAG6 (HPRD) [PMID 12391165]; TCHP (IntAct/BioGRID) [PMID 27173435]; VEZF1 (IntAct/BioGRID) [PMID 32296183].